# root epidermal cell differentiation

Organism: Arabidopsis thaliana
Source: Gene Ontology annotations
Aspect: biological process
Evidence codes: IEA electronic annotation; IGI genetic interaction; IMP mutant phenotype

The process in which a relatively unspecialized cell in the root epidermis acquires the specialized features of a trichoblast or atrichoblast.

Genes annotated directly (21):
- ACT2 (actin 2): acts upstream of or within, IMP PMID:15863435
- ACT7 (actin 7): acts upstream of or within, IMP PMID:19304937
- AT4G31170 (Protein kinase superfamily protein): acts upstream of or within, IMP PMID:23362208
- AT4G31230 (kinase with adenine nucleotide alpha hydrolases-like domain-containing protein): acts upstream of or within, IMP PMID:23362208
- ATN1 (Protein kinase superfamily protein): acts upstream of or within, IMP PMID:23362208
- BST1 (DNAse I-like superfamily protein): acts upstream of or within, IMP PMID:11041890
- COW1 (Sec14p-like phosphatidylinositol transfer family protein): acts upstream of or within, IMP PMID:9390433
- GCS1 (glucosidase 1): acts upstream of or within, IMP PMID:18503769
- HDA18 (histone deacetylase of the RPD3/HDA1 superfamily 18): acts upstream of or within, IMP PMID:23362208
- MYB23 (myb domain protein 23): acts upstream of or within, IMP PMID:19395683
- PFK3 (phosphofructokinase 3): acts upstream of or within, IMP PMID:23362208
- POM1 (Chitinase family protein): acts upstream of or within, IMP PMID:9165126
- RHD1 (NAD(P)-binding Rossmann-fold superfamily protein): acts upstream of or within, IMP PMID:12354956
- RHD2 (NADPH/respiratory burst oxidase protein D): acts upstream of or within, IMP PMID:12354956
- RHD3 (Root hair defective 3 GTP-binding protein (RHD3)): acts upstream of or within, IMP PMID:15908600
- SCN1 (Immunoglobulin E-set superfamily protein): acts upstream of or within, IMP PMID:11041890
- SHV2 (COBRA-like extracellular glycosyl-phosphatidyl inositol-anchored protein family): acts upstream of or within, IMP PMID:11041890
- SHV3 (PLC-like phosphodiesterase family protein): acts upstream of or within, IMP PMID:11041890
- TNO1 (TGN-related, localized SYP41 interacting protein): involved in, IMP PMID:28399805
- UBC35 (ubiquitin-conjugating enzyme 35): acts upstream of or within, IGI with UBC36 PMID:20113438 | involved in, IEA
- UBC36 (ubiquitin-conjugating enzyme 36): acts upstream of or within, IGI with UBC35 PMID:20113438 | involved in, IEA

Further genes annotated to more specific terms (137):
ABCB4, ACT1, ACT11, ACT12, ACT3, ACT4, ACT8, AGD1, AGP14, AL6, ANL2, ARAC5, AT1G01910, AT1G24620, AT1G48550, AT1G71410, AT1G74800, AT1G76880, AT2G01060, AT2G18840, AT2G41970, AT2G42100, AT2G42170, AT3G01730, AT3G02242,
AT3G06440, AT3G11600, AT3G43960, AT3G56930, AT3G57630, AT4G16444, AT4G17810, AT4G21060, AT4G30260, AT4G35987, AT5G06270, AT5G41950, AT5G49680, AT5G51310, AT5G61350, AT5G63220, ATCSLB05, AtHB23, AUX1, BHLH32, BIN2, CIPK13, CIPK18, CPL3, CSLD2,
CYSC1, D6PK, DFB, DL1, DL3, EIN2, EMB3011, ETC1, ETC2, EXPA7, GCP2, GEM, GN, HAM1, HAM2, HAM3, HB16, HKL1, IBR1, IBR10, IBR3, KT1, LRL1, LRL2, LRL3,
LRX1, maMYB, MAP18, MOP10, MRH1, MRH2, MRH6, MYA2, MYB66, NRAMP2, P4H13, P4H2, P4H5, PEN3, PI-4KBETA1, PI-4KBETA2, PID, PIN3, PIN6, PIP2;4, PIP5K3, PME3, PRP3, RAC3, RHD4,
RHD6, RHL1, RHS13, RHS8, RLP48, ROP2, ROPGEF11, ROPGEF4, RPN10, RRA1, RRA2, RRA3, RSH2, RSH3, RSL1, RSL2, RSL4, SOS4, TCL1, TCL2, TCTP, TOPP8, TOPP9, TRY, TUBG1,
UBP14, UTr7, VLN4, VTI13, WRKY75, XEG113, XIB, XIG, XIH, XIK, XXT5, ZFP5

Identifier: GO:0010053
Parent terms: is a plant epidermal cell differentiation; part of root morphogenesis; part of plant epidermis development
Child terms with annotated genes: trichoblast differentiation (142); atrichoblast differentiation (1); root hair cell differentiation (139)
